Organism: Rattus norvegicus
Source: miEAA, GO Annotations indirect mature

microRNAs (1):
rno-miR-130b-3p

microRNA set: negative regulation of p38MAPK cascade (GO:1903753)
